Perrault syndrome 2
Xenopus laevis, Alliance of Genome Resources disease annotations

A Perrault syndrome that is characterized by sensorineural deafness in both males and females that has material basis in compound heterozygous mutation in the HARS2 gene on chromosome 5q31.

Identifier: DOID:0061117
Synonyms: PRLTS2
Parent terms: is a Perrault syndrome
Evidence codes: IEA electronic annotation

Associated genes (1):
- hars2.L (histidyl-tRNA synthetase 2 L homeolog): implicated via orthology, IEA based on HARS2 (Hsa)
